Gene list: Vascular Endothelial Growth Factor Measurement
Species: Homo sapiens
Database: Enrichr library DisGeNET
Set type: genes associated with a disease
Resource: https://www.disgenet.org

Genes (9):
CAPN11, CDC5L, JMJD1C, MEF2C, MEF2C-AS1, PTGR3, VLDLR-AS1, ZFPM1, ZFPM2
